Organism: Homo sapiens
Source: DISEASES (Jensen lab), knowledge channel; confidence from 1 to 5

Genes annotated directly (3):
- ADA2 (adenosine deaminase 2): confidence 5, MedlinePlus
- SAA1 (serum amyloid A1): confidence 3, AmyCo
- SAA2 (serum amyloid A2): confidence 3, AmyCo

Term: polyarteritis nodosa
A vasculitis that is characterized by necrotizing inflammation of medium or small arteries.
Identifier: DOID:9810
Synonyms: essential polyarteritis; necrotizing arteritis; periarteritis nodosa
Parent terms: is a Arteritis; is a Systemic Vasculitis; is a vascular skin disease
